Kinase: PRKACA (protein kinase cAMP-activated catalytic subunit alpha)
Species: Homo sapiens
Database: KEA3, PhosphoSitePlus 2021 library
Content: substrates from PhosphoSitePlus

Substrates (346):
PAH, MLXIPL, CDK16, AQP5, AURKA, AVPR2, ITGA4, TPH1, ABCA1, MARK2, TRIM71, ADRB2, RET, PIK3CG, SRF, PTBP1, PPP1R1A, STIM1, H1-4, ABCB1, AQP4, DISC1, GLI3, KCNK9, HIF1A,
WT1, APPL1, TPH2, TRIP10, PDZK1, SNAI1, TRPM8, CTBP1, RPS19, RASSF1, INVS, PIN1, PDE8A, SIK2, PRKACA, MAPKAPK5, SGK1, PDE4C, CFTR, ENSA, ATR, GPKOW, HSP90AB1, MCOLN1, DES,
GSTA4, NDE1, VTN, DOCK1, MORC2, KCNJ5, PPP1R1C, KDELR1, PKD1, CTBP2, AICDA, URI1, VDR, PPP2R5D, PARK7, APOBEC3G, RGS10, PFKFB3, MYOM2, PDE10A, HRH1, KCNK3, PRKAB1, GNA13, SPTBN1,
PLCB3, ACADVL, POU3F2, TAGLN2, RAP1GAP2, GJA1, PDE4A, CIITA, MSN, ARHGDIA, SMN1, ETV1, SRSF2, TRPC6, LRP1, DTNB, CHCHD3, KLHL3, ASIC1, KCNH2, TRPV4, ESR1, CETN2, KCNJ13, TFAM,
RGS18, CSNK1A1, CUX1, RYR2, PSMD11, TENT2, VASP, UFD1, ATP1A1, DLX3, MC4R, NLRP3, CSK, NFATC1, KCNJ2, SLC4A4, TAL1, STK24, CHKB, PTPN7, GATA4, SRC, UBE3A, RAP1GAP, PFKFB2,
PPM1B, PDE5A, ATXN1, CYP3A4, KCNA4, CD44, TRPA1, NCOR1, GRK1, PLN, SREBF1, SERPINF1, CDKN2D, LIPE, NEDD4L, ETV5, AKAP9, NF2, SUN2, BAD, LAMTOR4, SORBS2, PHOX2A, LCP1, KCNN2,
KCNJ3, ITGB4, TBXA2R, BNIP3, ARPP19, BIRC5, GRK7, STK38, CARM1, HSPB6, YWHAZ, NCF1, CAD, CYP17A1, TRPC5, SEC14L2, POLD3, NDUFS4, ADD1, DNAJC5, ALOX5, VIM, HDAC4, AKAP13, RPTOR,
CEBPB, CUL5, KSR1, CRHR1, FYN, LRRK2, CLDN3, GCM1, TFAP2A, SLK, HSP90AA1, FRAT1, HSF1, GPR15, ATP5IF1, FOXO1, KCND2, NR5A2, STK26, ZFP36L1, ADRB1, DSP, SOX9, SLC8B1, PDE3A,
PKD2, HLA-A, RARA, RXRA, CAPN1, KCNQ5, PSMC5, EMD, GMFB, DMTN, PJA2, NFKB1, TNNI3, RAP1A, RELA, USP20, TGM2, PPP1R1B, RB1, LASP1, SNAPIN, AQP2, CACNA1C, ARHGAP17, GATA3,
TP53, MAPT, NPR1, MAP1LC3A, CREB1, SEPTIN12, MARK3, HEXIM1, PPP1R14A, HSPA1B, LCK, LRP6, PREX1, GAD1, FLNA, PRKAR2B, ERBB2, RGS13, GRIA1, HDAC5, PLCG1, HNRNPD, APOBEC3B, IQGAP2, KDM3A,
MYBPC3, PRKD1, RASGRF1, DUOX1, PLEC, PDE4D, CDK9, SUFU, TNFRSF1A, BRSK2, ULK2, CACNA1H, APP, SCN5A, RRAD, GSK3B, AKAP12, IMMT, PTK2B, PTPN12, TRPV5, ESPL1, MYLK, KCNN4, TPR,
FXYD1, CDC37, TPPP, CTPS1, CA9, ORAI1, ARHGEF6, DACT1, ATG16L1, KCNA1, RASD2, PPP1R14C, TTN, DYNLRB1, TRPV1, SIK3, FHIP2B, SLC26A4, RHOA, H3-3A, CTNNB1, RCAN1, PPP1R9A, ANXA1, CASP9,
GFAP, SRSF1, DAP3, CAPN2, CCND1, DDB1, RAP1B, DNM1L, GLI1, PFN1, NDRG1, PDE3B, PDE4B, UHRF1, NOS3, POU5F1, PIK3R1, HSPB1, CBX3, GFPT1, RASGRP2, HSPB8, NCOA3, HDAC8, RAF1,
DDX25, NOXA1, EZR, MAP2, PKD2L1, FCER1G, NSFL1C, STMN1, SNAP25, GSK3A, KCNQ1, EMSY, PARP1, ARFGEF1, BCAM, GRIN2B, PTPN11, CAMKK1, NKD2, PDE11A, TH
